GO Molecular Function Annotations 2015
Organism: Homo sapiens
Source: Harmonizome

HSP90AA1, HSP90AB1, PDE2A, RAB8B, STUB1 (tpr domain binding; Interacting selectively and non-covalently with a tetratricopeptide repeat (TPR) domain of a protein, the consensus sequence of which is defined by a pattern of small and large hydrophobic amino acids and a structure composed of helices. (Gene Ontology, GO_0030911))
DPYS (thymine binding; Interacting selectively and non-covalently with thymine. (Gene Ontology, GO_0002059))
PRKN (f-box domain binding; Interacting selectively and non-covalently with an F-box domain of a protein. (Gene Ontology, GO_1990444))
CD300LG (igm binding; Interacting selectively and non-covalently with an immunoglobulin of the IgM isotype. (Gene Ontology, GO_0001791))
DSCC1, RFC1, RFC2, RFC3, RFC4, RFC5 (dna clamp loader activity; Catalysis of the reaction: ATP + H2O = ADP + phosphate, to drive the opening of the ring structure of the PCNA complex, or any of the related sliding clamp complexes, and their closing around the DNA duplex. (Gene Ontology, GO_0003689))
ERI1, SLBP (histone pre-mrna stem-loop binding; Interacting selectively and non-covalently with a conserved stem-loop structure found in histone pre-mRNAs. (Gene Ontology, GO_0071207))
SAT1 (polyamine binding; Interacting selectively and non-covalently with polyamines, organic compounds containing two or more amino groups. (Gene Ontology, GO_0019808))
APRT (adenine binding; Interacting selectively and non-covalently with adenine, a purine base. (Gene Ontology, GO_0002055))
CDC5L, MYB, USP47 (wd40-repeat domain binding; Interacting selectively and non-covalently with a WD40 repeat domain of a protein. The WD40 repeat is a short structural motif of approximately 40 amino acids, often terminating in a tryptophan-aspartic acid (W-D) dipeptide. Several of these repeats are combined to form a type of protein domain called the WD domain. (Gene Ontology, GO_0071987))
FURIN, NGFR, NTF3, NTRK1, PCSK6, SORT1 (nerve growth factor binding; Interacting selectively and non-covalently with nerve growth factor (NGF). (Gene Ontology, GO_0048406))
APP, INSR, NUP62 (ptb domain binding; Interacting selectively and non-covalently with a phosphotyrosine-binding (PTB) domain of a protein. (Gene Ontology, GO_0051425))
MUTYH (mutsbeta complex binding; Interacting selectively and non-covalently with the mismatch repair complex MutSbeta. (Gene Ontology, GO_0032408))
AIP (gaf domain binding; Interacting selectively and non-covalently with the GAF domain of a protein. (Gene Ontology, GO_0036004))
MUTYH (mutlbeta complex binding; Interacting selectively and non-covalently with the mismatch repair complex MutLbeta. (Gene Ontology, GO_0032406))
RYR2 (suramin binding; Interacting selectively and non-covalently with suramin, a naphthalenesulfonic acid compound which is used in the treatment of diseases caused by trypanosomes and worms. (Gene Ontology, GO_0043924))
MSH2, MSH3, MSH6 (oxidized dna binding; Interacting selectively and non-covalently with oxidized residues in DNA. (Gene Ontology, GO_0032356))
IMP4, CAVIN1, RPF1 (rrna primary transcript binding; Interacting selectively and non-covalently with an unprocessed ribosomal RNA transcript. (Gene Ontology, GO_0042134))
PSIP1 (supercoiled dna binding; Interacting selectively and non-covalently with supercoiled DNA. For example, during replication and transcription, template DNA is negatively supercoiled in the receding downstream DNA and positively supercoiled in the approaching downstream DNA. (Gene Ontology, GO_0097100))
GPR143, YARS2 (tyrosine binding; Interacting selectively and non-covalently with2-amino-3-(4-hydroxyphenyl)propanoic acid. (Gene Ontology, GO_0072545))
GNAT1 (acyl binding; Interacting selectively and non-covalently with an acyl group, any group formally derived by removal of the hydroxyl group from the acid function of a carboxylic acid. (Gene Ontology, GO_0000035))
BABAM2, PEX19, PEX5, PEX5L, PEX7 (peroxisome targeting sequence binding; Interacting selectively and non-covalently with a peroxisomal targeting sequence, any of several sequences of amino acids within a protein that can act as a signal for the localization of the protein into the peroxisome. (Gene Ontology, GO_0000268))
NUDT16 (itp binding; Interacting selectively and non-covalently with ITP. (Gene Ontology, GO_1901641))
EPB41L2, EPHA4, INPP5A, SAMD11 (ph domain binding; Interacting selectively and non-covalently with a PH domain (pleckstrin homology) of a protein, a domain of about 100 residues that occurs in a wide range of proteins involved in intracellular signaling or as constituents of the cytoskeleton. (Gene Ontology, GO_0042731))
BLM, ERCC5, NEIL3, RECQL4, WRN, XPC (bubble dna binding; Interacting selectively and non-covalently with DNA that contains a bubble. A bubble occurs when DNA contains a region of unpaired, single-stranded DNA flanked on both sides by regions of paired, double-stranded DNA. (Gene Ontology, GO_0000405))
PGM1, PGM2, PGM2L1, PGM3, PGM5 (phosphoglucomutase activity; Catalysis of the reaction: alpha-D-glucose 1-phosphate = alpha-D-glucose 6-phosphate. (Gene Ontology, GO_0004614))
WIZ (set domain binding; Interacting selectively and non-covalently with a SET domain of a protein. SET domains are named after three Drosophila proteins that contain this domain: Su(var), E(z) and trithorax. SET domains are associated with histone lysine methylation. (Gene Ontology, GO_0070984))
FAN1 (flap-structured dna binding; Interacting selectively and non-covalently with a flap structure in DNA. A DNA flap structure is one in which a single-stranded length of DNA or RNA protrudes from a double-stranded DNA molecule. (Gene Ontology, GO_0070336))
L3MBTL1, SAMD11 (sam domain binding; Interacting selectively and non-covalently with a SAM (Sterile Alpha Motif) domain, which is a 70-amino acid protein sequence that participates in protein-protein, protein-lipid, and protein-RNA interactions and is conserved from lower to higher eukaryotes. (Gene Ontology, GO_0032093))
CAPN7, IST1 (mit domain binding; Interacting selectively and non-covalently with the MIT domain of a protein. The MIT domain is found in vacuolar sorting proteins, spastin (probable ATPase involved in the assembly or function of nuclear protein complexes), and a sorting nexin, which may play a role in intracellular trafficking. (Gene Ontology, GO_0090541))
TRPV4 (osmosensor activity; Sensing extracellular osmolarity to initiate a change in cell activity, and spanning the membrane of the cell. (Gene Ontology, GO_0005034))
